viral process
Mus musculus, Gene Ontology annotations

A multi-organism process in which a virus is a participant. The other participant is the host. Includes infection of a host cell, replication of the viral genome, and assembly of progeny virus particles. In some cases the viral genetic material may integrate into the host genome and only subsequently, under particular circumstances, 'complete' its life cycle.

Identifier: GO:0016032
Synonyms: virus process
Parent terms: is a biological_process
Child terms with annotated genes: viral latency (5); establishment of viral latency (1); latent virus replication (4); release from viral latency (4); viral life cycle (146); virion assembly (29); viral genome packaging (2); virus maturation (2); viral release from host cell (23); viral genome replication (13); viral gene expression (23); viral translation (15); viral protein processing (2); viral transcription (5); membrane fusion involved in viral entry into host cell (7); viral budding (19); transport of virus (2); IRES-dependent viral translational initiation (11); viral translational frameshifting (1); viral translational termination-reinitiation (5)
Aspect: biological process
Evidence codes: IEA electronic annotation; ISO sequence orthology

Genes annotated directly (1):
- Trp53 (transformation related protein 53): involved in, IEA; ISO

Further genes annotated to more specific terms (172):
Slc20a2, Csnk2b, Agtr1a, Spcs3, AU040320, Vcp, BC051665, Vapb, Ddb1, Gbp5, Cd55b, Nedd4, Drc2, Spcs1, Mvb12b, Banf1, Agtr1b, Lrp1, Npc1, Pcbp2, Tmprss11a, Gtf2b, Tsg101, Nectin2, Slc3a2,
Chmp1a, Zfp639, Cd300lf, Dag1, Lrsam1, Eif3g, Vps4a, Apoe, Hcfc1, Cd209d, Plscr1, Furin, Vldlr, Nectin4, Vps37b, Ccnt2, Nrp1, Vapa, Cd209b, Ilf3, Atg5, Myh10, Ace2, Eif3a, Tpcn2,
Cd55, Atg16l1, Ptbp1, Tbc1d20, Shfl, Mon1b, Icam1, Vps37c, Rab1a, Siglec1, Cav1, Eif3d, Arl8b, Slc38a8, Grk2, Eps15, Chmp7, Rab1b, Chmp3, Kpna6, Usp6nl, Chmp6, Cts8, Naip5, Xpr1,
Gpr15, Pikfyve, Csde1, Cts3, Avp, Plscr1l1, Slc7a1, Smpd1, Ctsj, Spint1, Vamp8, Tmprss2, Vps16, Lrrc15, Pcbp1, Slamf1, Eif3b, Rnasek, Chmp2a, Cd4, Tmprss11e, Insr, Mcts1, Rab43, Eif2ak4,
Kpna2, Usf1, Plscr2, Timd2, Itgb3, Ark2n, Vps4b, Pdcd6ip, Itgav, Cldn9, Bicd1, Vps18, Phb1, Eif3l, Clec4g, Timd5, Gas6, Axl, Dhx9, Hsp90ab1, Smarcb1, Chmp1b, Myh9, Trim62, Ctsb,
Lrp4, Jun, Dpp4, Atg7, Chmp2b, Tpcn1, Siva1, Rab7, Hyal2, Trim31, Nectin1, Avpr1b, Eif3f, Uvrag, Zdhhc9, Tyro3, Trim25, Eif2d, Cd209c, Ssb, Havcr1, Cd209a, Atg16l2, Cd300ld, Clec5a,
Denr, Pcsk5, Chmp5, Cd209e, Cldn1, Tmprss11d, Bsg, Pvr, Cldn6, Jpt2, Cd81, Zdhhc20, Timd6, Pcx, Nectin3, Ddx6, Chmp4c, Ift80, Ctsm, Mvb12a, Cav2, Cr2
